# cellular detoxification of cadmium ion

Organism: Rattus norvegicus
Source: Gene Ontology annotations
Aspect: biological process
Evidence codes: IEA electronic annotation; ISO sequence orthology; ISS sequence or structural similarity

Any process that reduces or removes the toxicity of cadmium cations in a cell. These include transport of cadmium cations away from sensitive areas and to compartments or complexes whose purpose is sequestration.

Genes annotated directly (3):
- Slc39a8 (solute carrier family 39 member 8): involved in, ISS; IEA; ISO
- Abcb6 (ATP binding cassette subfamily B member 6): involved in, ISS; IEA; ISO
- Slc11a1 (solute carrier family 11 member 1): involved in, ISO

Identifier: GO:0098849
Parent terms: is a detoxification of cadmium ion; is a cellular detoxification of metal ion; part of cellular response to cadmium ion
